Organism: Homo sapiens
Source: Enrichr library Rare Diseases AutoRIF Gene Lists
Set type: genes associated with a disease
Resource: https://amp.pharm.mssm.edu/geneshot/

Genes (186):
PPP1R12A, AGT, CLC, HMOX1, SLC9A3, KCNJ15, SLC26A3, OS9, PPARGC1A, PTGER3, CLCN7, FH, GCGR, TRPV5, NUCLEOLIN, SHC1, ATP1B1, BSND, CLCNKB, APCS, SLC12A2, FGF2, SIRT1, CD14, CCS,
TRPV4, CAST, TG, SOX10, AGTR2, CYP24A1, CASR, MAGEA1, ATP6V1B1, RHOA, SLC34A1, MAL, PTGS1, KCNJ1, GNB3, UBC, RBP4, SGK3, PGF, SLC12A6, SLC7A9, NPY, PIP, NR3C2, CAV1,
LSS, WNK4, CLCNKA, SLC22A8, SLC12A5, HP, C6, RGS2, PTGER1, HNF1B, BCR, REN, GNA11, MALL, SGK2, ARC, CTNS, TSEN34, ARHGEF1, INHA, ITCH, PROM1, CIC, TSEN54, INSR,
PTS, COL4A3, SCAMP2, DUSP1, AQP1, TGFB1, POLE, KDR, KIT, AVPR2, MAGED2, CFTR, SLC12A9, SLC12A3, GHR, CARS1, PKHD1, DBP, EGFR, STK39, CLCN5, CPM, OLAH, KCNJ13, IK,
SLC22A6, NPY1R, TSEN2, CA2, CBS, TRPM6, AVP, SGK1, MARS1, CD34, SCD, RHO, NPS, ATP1A1, ACE, KCNQ1, MARCO, CYP11B1, AP2S1, CLCN1, NEDD4L, MBP, SCNN1B, CLCN2, DTL,
SARAF, TGFB2, PTH, SLC12A4, CLDN10, UMOD, TGFB3, HIRA, FXYD2, AGA, KCNJ10, AQP2, CYP11B2, RGS4, MYH9, OAT, PTGS2, WNK1, ABCC9, SCNN1A, AFP, NEDD4, SLC12A8, EPO, RAN,
SRI, F2, ACE2, TYR, TSEN15, SCNN1G, ARG2, NOX4, TNF, NONO, SLC22A2, STAR, SLC22A12, NOS3, DCT, CLDN19, CYBA, PAX2, ANG, GJB2, DTNA, COL4A5, C3, WNK3, LEPR,
EYA1, ESPN, SLC12A1, OSR1, TRPV6, SRC, PTGER4, POMC, PKD2, CRP, WT1

Set: Bartter's syndrome
